Organism: Mus musculus
Source: Alliance of Genome Resources disease annotations
Evidence codes: IEA electronic annotation

Associated genes (1):
- Nsun6 (NOL1/NOP2/Sun domain family member 6): implicated via orthology, IEA based on NSUN6 (Hsa)

Disease: autosomal recessive intellectual developmental disorder 82
An autosomal recessive intellectual developmental disorder characterized by global developmental delay with motor and speech delay, variably impaired intellectual development, and behavioral abnormalities has material basis in homozygous mutation in the NSUN6 gene on chromosome 10p12.
Identifier: DOID:0060947
Parent terms: is a autosomal recessive intellectual developmental disorder
